GOBP_CHROMATIN_ORGANIZATION
Mus musculus, MSigDB 2026.2.Mm, GO biological process

chromatin organization

Exact source: GO:0006325

Members (858):
1700013H16Rik, 3830403N18Rik, 4930402K13Rik, 5430402P08Rik, a, Actb, Actl6a, Actl6b, Actr5, Actr6, Actr8, Aicda, Alkbh1, Alkbh4, Anp32b, Apbb1, Apex1, Aplf, Apobec1, Apobec2, App, Arb2a, Arid1a, Arid1b, Arid2,
Arid4a, Arid4b, Arid5b, Asb7, Asf1a, Asf1b, Ash1l, Ash2l, Atad2, Atad2b, Atf2, Atf7ip, Atm, Atr, Atrx, Atxn3, Aurka, Aurkb, Axin1, Babam1, Bahcc1, Bahd1, Banf1, Bap1, Baz1a,
Baz1b, Baz2a, Baz2b, BC004004, Bcl6, Bcl7a, Bcl7b, Bcl7c, Bcor, Bend2, Bend3, Bicra, Bicral, Bmi1, Bptf, Brca1, Brca2, Brcc3, Brcc3dc, Brd1, Brd2, Brd3, Brd4, Brd7, Brd9,
Brdt, Brpf1, Brpf3, Bub1, Cabin1, Carm1, Cbx1, Cbx2, Cbx3, Cbx4, Cbx5, Cbx7, Cbx8, Ccdc38, Ccer1, Cdan1, Cdk1, Cdk2, Cdk5, Cdk9, Cdkn1c, Cdyl, Cdyl2, Cebpg, Cecr2,
Cenpa, Cenpi, Cenpn, Cenpp, Cenpv, Cfdp1, Cfh, Cggbp1, Chaer1, Chaf1a, Chaf1b, Chd1, Chd1l, Chd2, Chd3, Chd4, Chd5, Chd6, Chd7, Chd8, Chd9, Chek1, Chrac1, Chrna4, Chtop,
Clock, Coprs, Crebbp, Crebzf, Ctcf, Ctcfl, Ctps1, Ctr9, Cxxc1, Daxx, Dcaf1, Dcaf13, Ddb1, Ddx11, Ddx21, Ddx23, Ddx4, Dek, Dhx9, Dicer1, Dmap1, Dmrtc2, Dnajc2, Dnajc9, Dnmt1,
Dnmt3a, Dnmt3b, Dnmt3l, Dnttip1, Dot1l, Dpf1, Dpf2, Dpf3, Dppa2, Dppa3, Dpy30, Dtx3l, Eed, Egr1, Ehmt1, Ehmt2, Elane, Eomes, Ep300, Epc1, Epc2, Epop, Ercc6, Eri1, Eri2,
Eri3, Eya1, Eya2, Eya3, Ezh1, Ezh2, Ezhip, Fam170a, Fam47e, Fam50a, Fam50b, Fbl, Fbll1, Fbxo24, Fbxo30, Fgf2, Firre, Fkbp6, Fmr1, Foxa1, Foxp3, Fshr, G2e3, Gabrb3, Gata3,
Gatad1, Gatad2a, Gatad2b, Glmn, Glyr1, Gm10488, Gm14525, Gm1993, Gm2012, Gm2030, Gm20379, Gm20815, Gm20820, Gm20821, Gm20824, Gm20825, Gm20830, Gm20834, Gm20873, Gm20890, Gm20911, Gm20914, Gm20918, Gm21095, Gm21117,
Gm21118, Gm21294, Gm21310, Gm21719, Gm21812, Gm21854, Gm21858, Gm21996, Gm28102, Gm28171, Gm28510, Gm28919, Gm28961, Gm29276, Gm29554, Gm29866, Gm4297, Gm5168, Gm5169, Gm52993, Gm5934, Gm5935, Gm6121, Gm773, Gnas,
Gpx1, Gpx4, Grwd1, Gsk3a, Gsk3b, Gtf3c4, H1f0, H1f1, H1f10, H1f2, H1f3, H1f4, H1f5, H1f6, H1f7, H1f8, H1f9, H2ab1, H2ab2, H2ab3, H2ac1, H2ac10, H2ac11, H2ac12, H2ac13,
H2ac15, H2ac20, H2ac21, H2ac22, H2ac23, H2ac24, H2ac25, H2ac4, H2ac6, H2ac7, H2ac8, H2aj, H2al1a, H2al1b, H2al1j, H2al1k, H2al1o, H2al2a, H2ap, H2ax, H2az1, H2az2, H2bc1, H2bc12, H2bc14,
H2bc18, H2bc21, H2bc22, H2bc26, H2bc27, H2bc3, H2bc9, H2bl1, H3c1, H3c13, H3f3c, H3f4, H4c1, Haspin, Hat1, Hcfc1, Hcfc2, Hdac1, Hdac10, Hdac11, Hdac2, Hdac3, Hdac4, Hdac5, Hdac6,
Hdac7, Hdac8, Hdac9, Hdgf, Hdgfl2, Hells, Hemgn, Hipk4, Hira, Hirip3, Hjurp, Hltf, Hm629797, Hmg20b, Hmga1, Hmga2, Hmgb1, Hmgb2, Hmgb4, Hmgn1, Hmgn2, Hmgn3, Hmgn5, Hnf1a, Hnrnpk,
Hnrnpu, Hotair, Hp1bp3, Hpf1, Hr, Htatsf1, Huwe1, Ier3ip1, Ifi207, Il6, Ing1, Ing2, Ing3, Ing4, Ing5, Ino80, Ino80b, Ino80c, Ino80d, Ino80e, Irf4, Itgb3bp, Iws1, Jade1, Jade2,
Jade3, Jak2, Jarid2, Jdp2, Jmjd1c, Jmjd6, Kat14, Kat2a, Kat2b, Kat5, Kat6a, Kat6b, Kat7, Kat8, Kcnq1ot1, Kdm1a, Kdm1b, Kdm2a, Kdm2b, Kdm3a, Kdm3b, Kdm4a, Kdm4b, Kdm4c, Kdm4d,
Kdm5a, Kdm5b, Kdm5c, Kdm5d, Kdm6a, Kdm6b, Kdm7a, Kdm8, Klf1, Klf12, Klf2, Kmt2a, Kmt2b, Kmt2c, Kmt2d, Kmt2e, Kmt5a, Kmt5b, Kmt5c, Kpna7, L3mbtl1, L3mbtl2, L3mbtl3, Lamc1, Lbr,
Lcor, Lhx2, Lin54, Lmna, Lmnb1, Lmnb2, Loxl2, Lrif1, Lrwd1, Lsm11, M1ap, Macroh2a1, Macroh2a2, Mael, Map3k7, Mbd1, Mbd2, Mbd3, Mbd3l1, Mbtd1, Mcm2, Mcm3ap, Mcrip1, Mcrs1, Mdc1,
Meaf6, Mecom, Mecp2, Med24, Men1, Mettl23, Mettl3, Mettl4, Mettl8, Mideas, Mier1, Mier2, Mir127, Mir136, Mir208b, Mir744, Mis18a, Mis18bp1, Mki67, Mllt10, Mllt3, Mllt6, Morc1, Morc2a, Morc2b,
Morc3, Morc4, Morf4l1, Morf4l2, Mos, Mov10l1, Mphosph8, Mpo, Mre11a, Msh6, Msl1, Msl2, Msl3, Msl3l2, Mst1, Mta1, Mta2, Mta3, Mtf2, Mthfr, Mybbp1a, Myc, Mycn, Myd88, Myo1c,
Myocd, Mysm1, N6amt1, Naa40, Naa50, Naa60, Nap1l1, Nap1l2, Nap1l3, Nap1l4, Nap1l5, Nasp, Nat8f3, Nat8f7, Nbn, Ncapg2, Ncoa3, Ncoa6, Ncor2, Ndn, Nfat5, Nfkbiz, Nfrkb, Nipbl, Npm1,
Npm2, Npm3, Nr3c1, Nr5a2, Nrde2, Nsd1, Nsd2, Nsd3, Ntmt1, Nucks1, Nudt5, Oga, Ogg1, Oip5, Pabpc1l, Padi2, Padi4, Padi6, Pak1, Parp1, Parp10, Parp2, Pax6, Pax7, Paxip1,
Pbrm1, Pcbp2, Pcgf1, Pcgf2, Pcgf3, Pcgf5, Pcgf6, Pcid2, Pcna, Per1, Per2, Phb1, Phc1, Phf1, Phf10, Phf13, Phf14, Phf19, Phf2, Phf20l1, Phf7, Phf8, Phip, Pih1d1, Pik3ca,
Piwil1, Piwil2, Piwil4, Pkm, Pkn1, Pml, Pole3, Pou5f1, Pphln1, Ppm1d, Prdm13, Prdm14, Prdm16, Prdm2, Prdm6, Prdm8, Prdm9, Primpol, Prkaa1, Prkaa2, Prkaca, Prkca, Prkcb, Prkdc, Prm1,
Prmt1, Prmt2, Prmt3, Prmt5, Prmt6, Prmt7, Prmt8, Prmt9, Psip1, Psme4, Ptma, Pwp1, Pwwp2a, Pwwp2b, Pwwp3a, Pygo1, Rad17, Rad21, Rad23a, Rad23b, Rad50, Rad54l2, Rag2, Rb1, Rbbp4,
Rbbp5, Rbbp7, Rbm14, Rbm15, Rbm15b, Rela, Reno1, Rere, Resf1, Rest, Rhno1, Rif1, Ring1, Riox1, Riox2, Rlf, Rlim, Rnf168, Rnf169, Rnf2, Rnf20, Rnf8, Rpa1, Rps6ka4, Rps6ka5,
Rrp8, Rsbn1, Rsf1, Rsl1, Rtf1, Ruvbl1, Ruvbl2, Rybp, Samd1, Samd7, Sart3, Satb1, Satb2, Scmh1, Sdr16c5, Selenof, Set, Setbp1, Setd1a, Setd1b, Setd2, Setd3, Setd4, Setd5, Setd6,
Setd7, Setdb1, Setdb2, Setmar, Sf3b1, Sfpq, Sgf29, Shprh, Sin3a, Sirt1, Sirt2, Sirt3, Sirt4, Sirt5, Sirt6, Sirt7, Skp1, Slc39a13, Slk, Slx, Smarca1, Smarca2, Smarca4, Smarca5, Smarcad1,
Smarcb1, Smarcc1, Smarcc2, Smarcd1, Smarcd2, Smarcd3, Smarce1, Smchd1, Smyd1, Smyd2, Smyd3, Smyd5, Snai1, Snai2, Sox9, Spen, Sphk2, Spi1, Spin1, Spin2c, Spin2d, Spin2e, Spin2f, Spin2g, Spin4,
Spocd1, Spty2d1, Srcap, Srpk2, Ss18, Ssrp1, Ssty1, Stk38, Stpg4, Suds3, Supt16, Supt4a, Supt4b, Supt6, Suv39h1, Suv39h2, Suz12, Sycp1, Sycp3, Tada2a, Tada3, Taf1, Taf10, Taf3, Taf7,
Taf9, Tal1, Tasor, Tasor2, Tbr1, Tcf3, Tdg, Tdrd1, Tdrd12, Tdrd3, Tdrd5, Tdrd9, Tet1, Tet2, Tet3, Tex15, Tfap2c, Tfpt, Tgm2, Thap7, Tle6, Tlk1, Tlk2, Tnf, Tnp1,
Tnp2, Tnrc18, Tonsl, Top1, Top2a, Topbp1, Tpr, Trim24, Trim27, Trim28, Trim37, Trip12, Trmt112, Trp53, Trp53bp1, Trp63, Tspyl1, Tspyl2, Tspyl3, Tspyl4, Tspyl5, Tssk6, Ttf1, Ttll12, Ube2a,
Ube2b, Ubn1, Ubn2, Ubr2, Ubr5, Ubtf, Uchl5, Uhrf1, Uhrf2, Uimc1, Usp10, Usp15, Usp16, Usp21, Usp22, Usp3, Usp36, Usp49, Usp51, Usp7, Uty, Uvssa, Vps72, Vrk1, Wac,
Wapl, Wbp2, Wdhd1, Wdr5, Wt1, Xlr, Yeats2, Yeats4, Ythdc1, Yy1, Zbtb1, Zbtb7a, Zcwpw1, Zcwpw2, Zdbf2, Zfp110, Zfp335, Zfp369, Zfp42, Zfp445, Zfp462, Zfp512, Zfp512b, Zfp57, Zfp618,
Zfp827, Zfy2, Zmpste24, Zmynd11, Zmynd8, Znfx1, Znhit1, Zzz3
